# piceatannol TTD 00010229

Organism: Homo sapiens
Source: Enrichr library DSigDB
Set type: genes related to a drug: targets, kinase assay hits, perturbation signatures and literature links
Resource: http://tanlab.ucdenver.edu/DSigDB/DSigDBv1.0/

Genes (35):
- ALOX15B (arachidonate 15-lipoxygenase type B)
- ARSA (arylsulfatase A)
- ATAD5 (ATPase family AAA domain containing 5)
- CASP3 (caspase 3)
- CBX1 (chromobox 1)
- CHRM1 (cholinergic receptor muscarinic 1)
- DRD1 (dopamine receptor D1)
- EHMT2 (euchromatic histone lysine methyltransferase 2)
- FEN1 (flap structure-specific endonuclease 1)
- GEM (GTP binding protein overexpressed in skeletal muscle)
- GFER (growth factor, augmenter of liver regeneration)
- GLS (glutaminase)
- GSK3A (glycogen synthase kinase 3 alpha)
- HSP90AA1 (heat shock protein 90 alpha family class A member 1)
- IRF3 (interferon regulatory factor 3)
- KDM4A (lysine demethylase 4A)
- MAPT (microtubule associated protein tau)
- MITF (melanocyte inducing transcription factor)
- MPHOSPH8 (M-phase phosphoprotein 8)
- NAE1 (NEDD8 activating enzyme E1 subunit 1)
- PIM1 (Pim-1 proto-oncogene, serine/threonine kinase)
- POLB (DNA polymerase beta)
- POLH (DNA polymerase eta)
- POLI (DNA polymerase iota)
- POLK (DNA polymerase kappa)
- RGS4 (regulator of G protein signaling 4)
- SENP6 (SUMO specific peptidase 6)
- SENP7 (SUMO specific peptidase 7)
- SENP8 (SUMO peptidase family member, NEDD8 specific)
- SMN1 (survival of motor neuron 1, telomeric)
- SMN2 (survival of motor neuron 2, centromeric)
- STK33 (serine/threonine kinase 33)
- TDP1 (tyrosyl-DNA phosphodiesterase 1)
- THRB (thyroid hormone receptor beta)
- UBE2M (ubiquitin conjugating enzyme E2 M)
